# Ehrlichiosis

Organism: Homo sapiens
Source: Enrichr library Rare Diseases AutoRIF ARCHS4 Predictions
Set type: genes associated with a disease
Resource: https://amp.pharm.mssm.edu/geneshot/

Genes (200):
CFP, RASSF5, OSCAR, PPM1M, SQOR, PLEKHO1, NFKB2, TYMP, WIPF1, C5AR1, PIK3AP1, TCIRG1, KLF13, IRF1, FERMT3, THEMIS2, CCR1, PIK3R5, GPR84, CASP5, CD4, GRN, AMPD3, ARHGEF2, TLR4,
LITAF, ZC3H12A, TBXAS1, AP5B1, GRK2, MYD88, RAB35, IL17RA, EFHD2, EVI2B, MYO1G, NCF1B, MGAT1, GPSM3, RNF149, GNAI2, HCK, OGFR, LRRC25, CSF2RB, MAN2B1, ANXA11, ELL, LILRA6, TNIP1,
LILRB1, TLR8, HLA-A, MPEG1, IL6R, NCF4, PPP1R18, LSP1, TNFAIP2, LILRB4, LAPTM5, IRF5, RIN3, CHST15, MYO1F, CTSZ, NADK, SMAP2, TAP1, ZDHHC18, RNF19B, ARRB2, CD274, DHX58, ISY1-RAB43,
STK40, FMNL1, RELT, LCP2, NINJ1, SIRPA, NCF1C, CCR5, PIM3, IFNGR2, APBB1IP, LYN, NCF2, STAT6, TRIM25, TLR2, ADA2, TYROBP, CYTH1, IL10RA, LILRB3, ARHGAP45, PTPN6, ADORA2A, PILRA,
RHOG, STAT5A, MX2, DOK3, NFAM1, N4BP1, HCLS1, HLA-E, ADGRE5, CTSS, ELF4, PARP10, NCF1, TGFB1, CHST11, TOM1, CYBA, VAV1, CD68, CYTH4, MAPKAPK2, CLEC4E, HELZ2, SLC15A3, ARHGAP27,
PLCB2, NFKB1, ITGAX, ITGAM, TICAM1, ADAM8, ARAP1, RAPGEF1, SH3BP1, ADGRE2, EMILIN2, CD53, NCKAP1L, STXBP2, GMIP, NOD2, AQP9, TNFRSF1B, IL4R, VASP, PTAFR, DOCK2, AOAH, SIGLEC9, RELB,
PLEKHO2, APOBR, SPI1, TRAF1, GBP2, FCGRT, CCRL2, TMEM127, CSK, SBNO2, BCL3, EHD1, PARP12, FGR, FCER1G, SLC43A2, SHKBP1, PFKFB3, MOB3C, WAS, RPS6KA1, CYBB, PSAP, HK3, ARHGAP30,
LGALS9, HLA-B, STX11, UNC93B1, CD14, EHBP1L1, LILRB2, ALOX5, NFKBIE, PRKCD, NPL, SECTM1, MYO9B, TNFRSF14, ICAM1, PLAUR, SIGLEC1, C3AR1, VSIR, CEBPB, GRAMD1A, LCP1, MAP2K3, IFI30, ACSL1
